Organism: Homo sapiens
Source: Harmonizome dataset Reactome Pathways 2024
Set type: pathway
Association: protein-pathway associations from curated pathways
Measurement: association by literature curation

Genes (66):
- H3C15 (H3 clustered histone 15)
- SMARCD3 (SWI/SNF related BAF chromatin remodeling complex subunit D3)
- ACTB (actin beta)
- H2BC11 (H2B clustered histone 11)
- RBBP4 (RB binding protein 4, chromatin remodeling factor)
- H2BC9 (H2B clustered histone 9)
- HDAC1 (histone deacetylase 1)
- H2AX (H2A.X variant histone)
- SPOCD1 (SPOC domain containing 1)
- SMARCC1 (SWI/SNF related BAF chromatin remodeling complex subunit C1)
- SS18L1 (SS18L1 subunit of BAF chromatin remodeling complex)
- H2BC1 (H2B clustered histone 1)
- H2AJ (H2A.J histone)
- GATAD2B (GATA zinc finger domain containing 2B)
- SMARCA4 (SWI/SNF related BAF chromatin remodeling complex subunit ATPase 4)
- HDAC2 (histone deacetylase 2)
- MBD3 (methyl-CpG binding domain protein 3)
- H2BC12 (H2B clustered histone 12)
- DNMT3A (DNA methyltransferase 3 alpha)
- H2AC14 (H2A clustered histone 14)
- H2BC5 (H2B clustered histone 5)
- ARID1B (AT-rich interaction domain 1B)
- SMARCE1 (SWI/SNF related BAF chromatin remodeling complex subunit E1)
- DNMT3L (DNA methyltransferase 3 like)
- PIWIL4 (piwi like RNA-mediated gene silencing 4)
- H2BC4 (H2B clustered histone 4)
- H2BC15 (H2B clustered histone 15)
- SMARCB1 (SWI/SNF related BAF chromatin remodeling complex subunit B1)
- CHD4 (chromodomain helicase DNA binding protein 4)
- H2AC7 (H2A clustered histone 7)
- H4C1 (H4 clustered histone 1)
- SMARCA2 (SWI/SNF related BAF chromatin remodeling complex subunit ATPase 2)
- BCL7A (BAF chromatin remodeling complex subunit BCL7A)
- DPF3 (double PHD fingers 3)
- DPF2 (double PHD fingers 2)
- H2BC14 (H2B clustered histone 14)
- SMARCC2 (SWI/SNF related BAF chromatin remodeling complex subunit C2)
- MTA3 (metastasis associated 1 family member 3)
- H2AC6 (H2A clustered histone 6)
- SS18 (SS18 subunit of BAF chromatin remodeling complex)
- ACTL6A (actin like 6A)
- H3-3A (H3.3 histone A)
- GATAD2A (GATA zinc finger domain containing 2A)
- C19orf84 (chromosome 19 open reading frame 84)
- BCL7C (BAF chromatin remodeling complex subunit BCL7C)
- H2AZ2 (H2A.Z variant histone 2)
- DPF1 (double PHD fingers 1)
- MTA1 (metastasis associated 1)
- ARID1A (AT-rich interaction domain 1A)
- H2AB1 (H2A.B variant histone 1)
- H2BC3 (H2B clustered histone 3)
- H2BC12L (H2B clustered histone 12 like)
- H2BC26 (H2B clustered histone 26)
- SMARCD2 (SWI/SNF related BAF chromatin remodeling complex subunit D2)
- H2BC21 (H2B clustered histone 21)
- H3C8 (H3 clustered histone 8)
- BCL7B (BAF chromatin remodeling complex subunit BCL7B)
- H2AC18 (H2A clustered histone 18)
- H2BC13 (H2B clustered histone 13)
- H2AC4 (H2A clustered histone 4)
- CHD3 (chromodomain helicase DNA binding protein 3)
- H2BC17 (H2B clustered histone 17)
- MTA2 (metastasis associated 1 family member 2)
- H2AC20 (H2A clustered histone 20)
- SMARCD1 (SWI/SNF related BAF chromatin remodeling complex subunit D1)
- RBBP7 (RB binding protein 7, chromatin remodeling factor)

Gene list: Regulation of endogenous retroelements by Piwi-interacting RNAs (piRNAs)
Link: https://reactome.org/PathwayBrowser/#/R-HSA-9845323
